GO term: neutrophil degranulation
Species: Macaca mulatta
Database: Gene Ontology annotations
Description: The regulated exocytosis of secretory granules containing preformed mediators such as proteases, lipases, and inflammatory mediators by a neutrophil.
Identifier: GO:0043312
Synonyms: neutrophil granule exocytosis
Parent terms: is a leukocyte degranulation; part of neutrophil activation involved in immune response; part of neutrophil mediated immunity
Aspect: biological process
Evidence codes: IEA electronic annotation

Genes annotated directly: involved in, IEA (4):
ANXA3, STXBP2, STXBP3, VAMP7
